# PMC9391581-mmc5.xlsx-KLF4 K409Q Vs WT KLF4-gene Name KLF4

Organism: Homo sapiens
Source: Enrichr library Rummagene transcription factors
Set type: gene sets mined from supplementary tables of open-access papers
Resource: https://rummagene.com/

Genes (193):
ABLIM2, ACKR3, ADGRB1, ADRA2C, AIRE, ANO9, AP1M2, ARC, ARTN, ASCL2, ATG9B, ATP1A3, ATP2A3, ATP2C2, ATP8B3, BEST2, BMP6, BUB1B-PAK6, CACNA1I, CALML5, CAMK2B, CAMSAP3, CARNS1, CD164L2, CD24,
CD79A, CDHR2, CEACAM1, CEACAM5, CEACAM6, CEACAM7, CELF5, CFD, CKB, CKM, CNFN, CNTFR, COL11A2, COL23A1, CPLX1, DCHS1, DEGS2, DLX3, DMKN, DSP, DTX1, ELFN1, ELN, ENHO, ENTREP2,
EPPK1, ESRRB, EYA2, FA2H, FBP1, FEV, FGF3, FLT1, FLT4, FOXI2, FXYD6, FXYD6P3, GCNT3, GJB3, GJB4, GPX2, GRID1, GRIK3, GRM2, GRTP1, GZMM, HBA1, HBA2, HMCN2, HPCAL4,
HSPA12B, IGSF3, IGSF9, IRX4, ITGB4, ITGB7, JPH2, JPH4, KCNC1, KCND3, KLK10, KLK11, KLK13, KLK14, KRT13, KRT6A, KRT6B, KRT6C, L1CAM, LCN12, LCN2, LIM2, MAFA, MAL, MAL2,
MARVELD3, MATK, MUC2, MUC3A, MUC3B, MYBPC2, MYO5B, MYOD1, NCAN, NCF2, NECAB2, NECTIN4, NEURL1, NOD2, NOTUM, NOVA2, NRXN2, NSG1, NTRK3, NUP210, OLFM1, ONECUT3, PAK6, PAX2, PCDH1,
PDE9A, PHACTR3, PI16, PKP1, PLA2G10, PLK5, PPFIBP2, PPL, PPP1R3G, PSAPL1, PSG1, PSG3, PSG4, PSG6, PSG7, PSG8, PSG9, PTHLH, RAP1GAP, RBFOX3, REEP1, RETREG1, RHOF, RIMS4, RSPO4,
SACK1A, SBK3, SCARA5, SCEL, SCNN1B, SCUBE1, SGCA, SGCG, SHH, SLAMF9, SLC38A8, SLC46A2, SLC6A6, SLCO2B1, SLCO4A1, SLIT1, SLPI, SLURP1, SMIM24, SOX8, SPINK1, TAT, TDRD9, TECTA, TFAP2C,
TFCP2L1, TGM1, TGM5, TMPRSS9, TNFRSF8, TNNT3, TNXA, TNXB, TPO, TRIM29, TSPAN1, UNC5A, UPK1B, UPK3B, WNT16, WNT7B, WNT9A, ZBTB7C

Study: PMC9391581
